Disease: hypertrophic cardiomyopathy 12
Species: Caenorhabditis elegans
Database: Alliance of Genome Resources disease annotations
Description: A familial hypertrophic cardiomyopathy that has material basis in heterozygous mutation in the CSRP3 gene on chromosome 11p15.
Identifier: DOID:0110318
Synonyms: cardiomyopathy familial hypertrophic 12; CMH12
Parent terms: is a familial hypertrophic cardiomyopathy
Evidence codes: IEA electronic annotation

Associated genes (1):
- mlp-1 (Cysteine-rich protein 1): implicated via orthology, IEA based on CSRP3 (Hsa), Csrp3 (Mmu)
